Organism: Homo sapiens
Source: Enrichr library lncHUB lncRNA Co-Expression
Set type: genes whose expression correlates most with the named gene across public RNA-seq samples
Resource: https://amp.pharm.mssm.edu/lnchub/

Genes (100):
- ACTL7A (actin like 7A)
- ACTL7B (actin like 7B)
- ACTL9 (actin like 9)
- ANP32D (acidic nuclear phosphoprotein 32 family member D)
- AP2S1 (adaptor related protein complex 2 subunit sigma 1)
- ATP5MGL (ATP synthase membrane subunit g like)
- AURKAIP1 (aurora kinase A interacting protein 1)
- AVEN (apoptosis and caspase activation inhibitor)
- BOD1L2 (biorientation of chromosomes in cell division 1 like 2)
- BPIFA3 (BPI fold containing family A member 3)
- BRMS1 (BRMS1 transcriptional repressor and anoikis regulator)
- C10orf62 (chromosome 10 open reading frame 62)
- C11orf98 (chromosome 11 open reading frame 98)
- CCDC70 (coiled-coil domain containing 70)
- CCT8L2 (chaperonin containing TCP1 subunit 8 like 2)
- CETN1 (centrin 1)
- CIMIP4 (ciliary microtubule inner protein 4)
- COMMD4 (COMM domain containing 4)
- COQ3 (coenzyme Q3, methyltransferase)
- CYLC2 (cylicin 2)
- EIF5A (eukaryotic translation initiation factor 5A)
- EIF5AL1 (eukaryotic translation initiation factor 5A like 1)
- EMC6 (ER membrane protein complex subunit 6)
- EME1 (essential meiotic structure-specific endonuclease 1)
- EXOSC1 (exosome component 1)
- FAM174C (family with sequence similarity 174 member C)
- FKBPL (FKBP prolyl isomerase like)
- GADD45GIP1 (GADD45G interacting protein 1)
- GARIN2 (golgi associated RAB2 interactor family member 2)
- GARIN3 (golgi associated RAB2 interactor family member 3)
- GEMIN6 (gem nuclear organelle associated protein 6)
- GEMIN7 (gem nuclear organelle associated protein 7)
- GK2 (glycerol kinase 2)
- GLRX2 (glutaredoxin 2)
- GPATCH3 (G-patch domain containing 3)
- GPS2 (G protein pathway suppressor 2)
- GSTO1 (glutathione S-transferase omega 1)
- HMGB4 (high mobility group box 4)
- HYPK (huntingtin interacting protein K)
- IRGC (immunity related GTPase cinema)
- ITPA (inosine triphosphatase)
- KIF2B (kinesin family member 2B)
- LENG1 (leukocyte receptor cluster member 1)
- LSMEM2 (leucine rich single-pass membrane protein 2)
- LYAR (Ly1 antibody reactive)
- MIX23 (mitochondrial matrix import factor 23)
- MMACHC (metabolism of cobalamin associated C)
- MRM3 (mitochondrial rRNA methyltransferase 3)
- MRPL12 (mitochondrial ribosomal protein L12)
- MRPL14 (mitochondrial ribosomal protein L14)
- MRPL27 (mitochondrial ribosomal protein L27)
- MRPL52 (mitochondrial ribosomal protein L52)
- MRPL58 (mitochondrial ribosomal protein L58)
- MRPS15 (mitochondrial ribosomal protein S15)
- MRPS5 (mitochondrial ribosomal protein S5)
- MRTO4 (MRT4 homolog, ribosome maturation factor)
- NDUFAF8 (NADH:ubiquinone oxidoreductase complex assembly factor 8)
- NOC4L (nucleolar complex associated 4 homolog)
- NOP10 (NOP10 ribonucleoprotein)
- OVCA2 (OVCA2 serine hydrolase domain containing)
- PBDC1 (polysaccharide biosynthesis domain containing 1)
- PDHA2 (pyruvate dehydrogenase E1 subunit alpha 2)
- PFDN2 (prefoldin subunit 2)
- PFDN6 (prefoldin subunit 6)
- PGK2 (phosphoglycerate kinase 2)
- PMFBP1 (polyamine modulated factor 1 binding protein 1)
- POM121L12 (POM121 transmembrane nucleoporin like 12)
- POP7 (POP7 ribonuclease P/MRP subunit)
- PPIAL4A (peptidylprolyl isomerase A like 4A)
- PPIAL4D (peptidylprolyl isomerase A like 4D)
- PPIAL4E (peptidylprolyl isomerase A like 4E)
- PPIAL4F (peptidylprolyl isomerase A like 4F)
- PPP3R2 (protein phosphatase 3 regulatory subunit B, beta)
- PRM1 (protamine 1)
- PRM2 (protamine 2)
- PRR30 (proline rich 30)
- PSMB6 (proteasome 20S subunit beta 6)
- PSMB7 (proteasome 20S subunit beta 7)
- PSMC3IP (PSMC3 interacting protein)
- PTTG2 (pituitary tumor-transforming 2)
- RPF2 (ribosome production factor 2 homolog)
- RPP40 (ribonuclease P/MRP subunit p40)
- RRP1 (ribosomal RNA processing 1)
- SCP2D1 (SCP2 sterol binding domain containing 1)
- SEM1 (SEM1 26S proteasome subunit)
- SLA2 (Src like adaptor 2)
- SLIRP (SRA stem-loop interacting RNA binding protein)
- SURF2 (surfeit 2)
- TIMM10 (translocase of inner mitochondrial membrane 10)
- TIMM8A (translocase of inner mitochondrial membrane 8A)
- TRIAP1 (TP53 regulated inhibitor of apoptosis 1)
- TSACC (TSSK6 activating cochaperone)
- TSLIG1 (tRNA splicing ligase complex subunit 1)
- TXN (thioredoxin)
- TXNDC17 (thioredoxin domain containing 17)
- UBE2L5 (ubiquitin conjugating enzyme E2 L5)
- UBQLN3 (ubiquilin 3)
- URGCP-MRPS24 (URGCP-MRPS24 readthrough)
- ZNF593 (zinc finger protein 593)
- ZNRF4 (zinc and ring finger 4)

Gene set: RGPD4-AS1
